# P-bodies present in decreased numbers during glucose starvation

Organism: Schizosaccharomyces pombe
Source: PomBase single-locus phenotype annotations

A physical cellular phenotype in which cells contain fewer cytoplasmic mRNA processing bodies (P-bodies) than normal when the cell is subject to glucose starvation.

Genes whose perturbation gives this phenotype (1):
- pdc1 (protein pdc1): pdc1delta (deletion, microscopy) PMID:23319050; pdc1deltaCC&C-term (partial_amino_acid_deletion, Not assayed or wild type, microscopy) PMID:23319050

Identifier: FYPO:0001899
Synonyms: cytoplasmic mRNA processing bodies present in decreased numbers during glucose starvation; decreased number of P-bodies present during glucose starvation; decreased P-body number during glucose starvation; fewer P-bodies present during glucose starvation; P bodies present in decreased numbers during glucose starvation; P-bodies present in decreased numbers during glucose depletion
Parent terms: is a P-bodies present in decreased numbers
